Set: PMC5842026-mmc3.xlsx-TFs Overlap iTreg Th17-10 Th17 Up And iTreg Down
Species: Homo sapiens
Database: Enrichr library Rummagene signatures
Study: PMC5842026
Set type: gene sets mined from supplementary tables of open-access papers
Resource: https://rummagene.com/

Labelled up (10):
AHR, ARID5B, BATF3, KLF11, KLF4, MAF, RB1, SIRT1, SMARCA2, TAF4B
